Organism: Homo sapiens
Source: Harmonizome
Disease- or phenotype-causing gene mutations for heritable human diseases or phenotypes curated from biomedical publications

## alzheimer disease 6
Genes: AD6

## periodic fever, familial
Genes: TNFRSF1A

## {kaposi sarcoma, susceptibility to}
Genes: IL6

## sudden infant death with dysgenesis of the testes syndrome
Genes: TSPYL1

## supranuclear palsy, progressive, 3
Genes: PSNP3

## 46xy sex reversal 6
Genes: MAP3K1

## epiphyseal dysplasia, multiple, 4
Genes: SLC26A2

## colorectal cancer, hereditary nonpolyposis, type 1
Genes: MSH2

## sick sinus syndrome 2
Genes: HCN4

## parietal foramina 2
Genes: ALX4

## lymphoproliferative syndrome, x-linked, 1
Genes: SH2D1A

## adrenocorticotropic hormone deficiency
A reduced ability to secrete adrenocorticotropic hormone (ACTH), a hormone that stimulates the adrenal cortex to secrete of glucocorticoids such as cortisol. (Human Phenotype Ontology, HP_0011748)
Genes: TBX19

## [blood group, rhesus]
Genes: RHCE

## {hiv/aids, susceptibility to}
Genes: CCL3L1

## keratosis palmoplantaris striata ii
Genes: DSP

## blepharophimosis, epicanthus inversus, and ptosis, type 1
Genes: FOXL2

## persistent hyperplastic primary vitreous, autosomal recessive
Genes: ATOH7

## deafness, autosomal recessive 3
Genes: MYO15A

## von willebrand disease, type 1
Genes: VWF

## [uric acid concentration, serum, qtl6]
Genes: UAQTL6

## {coronary artery disease, susceptibility to}
Genes: IRS1, KL, LPA, PON1, PON2

## epilepsy, familial temporal lobe, 5
Genes: CPA6

## ?mitochondrial complex v (atp synthase) deficiency, nuclear type 3
A mitochondrial metabolism disease that has material basis in mutation in the ATP5E gene on chromosome 20q13. (Human Disease Ontology, DOID_0060332)
Genes: ATP5F1E

## {leprosy, paucibacillary type, susceptibility to}
Genes: LPRS

## multiple synostoses syndrome 1
Genes: NOG

## mental retardation, x-linked 94
Genes: GRIA3

## complex i, mitochondrial respiratory chain, deficiency of
Genes: NDUFS6

## {asthma-related traits, susceptibility to, 3}
Genes: ASRT3

## [bone mineral density variation qtl]
Genes: COL1A1

## craniolenticulosutural dysplasia
Genes: SEC23A


Collection: OMIM Gene-Disease Associations
